# negative regulation of neuron projection arborization

Organism: Drosophila melanogaster
Source: Gene Ontology annotations
Aspect: biological process
Evidence codes: IMP mutant phenotype

Any process that stops, prevents or reduces the frequency, rate or extent of the process in which the anatomical structures of a neuron projection are generated and organized into branches.

Genes annotated directly (5):
- 14-3-3epsilon (14-3-3epsilon): involved in, IMP PMID:32022690
- fry (furry): involved in, IMP PMID:32022690
- mir-210 (mir-210 stem loop): involved in, IMP PMID:30011269
- pav (pavarotti): involved in, IMP PMID:32022690
- trc (tricornered): involved in, IMP PMID:32022690

Identifier: GO:0150013
Synonyms: negative regulation of neurite arborization; negative regulation of neurite branching; negative regulation of neuron projection branching
Parent terms: is a negative regulation of cell projection organization; is a negative regulation of developmental process; is a regulation of neuron projection arborization
Regulates: negatively regulates neuron projection arborization
